Disease: PEELING SKIN SYNDROME
Species: Homo sapiens
Database: DisGeNET, all sources
UMLS: C1849193
Class: Disease or Syndrome

Score 0.3 or more (4):
CDSN, CHST8, SERPINB8, PHF21A

Score 0.1 to 0.3 (2):
TGM5, PSORS1C1

Score below 0.1, mostly text-mined (61):
HLA-C, IFNG, IL17A, CXCL10, TNF, TNFSF13B, FLG2, PSS, NR0B1, BLK, BST2, CD28, CCR8, CST3, CST4, ATN1, EDA, GPI, GTF2I, HLA-A, HLA-B, HLA-DQB1, HLA-DRB1, IFNA1, IFNA13,
IL2, IL6, IL10, IL11, IL13, IRAK1, KLRB1, MMP9, MPZ, PMP22, CCL25, RO60, SSB, STAT3, STAT5A, STAT5B, TLR2, TLR3, TLR4, TRAF6, VIP, VIPR2, SSNA1, BTG3, SPINK5,
CNTRL, CDC42EP1, SS18L1, RBMS3, IL22, TLR9, DIABLO, FCRL4, FAM167A, TUBA1C, IFNL1
